Organism: Dictyostelium discoideum
Source: Gene Ontology annotations
Aspect: biological process
Evidence codes: IBA biological aspect of ancestor; IEA electronic annotation

Genes annotated directly (2):
- DDB_G0268194 (dCTP deaminase): involved in, IEA; IBA
- DDB_G0293580 (dCTP deaminase): involved in, IEA; IBA

GO term: dUTP biosynthetic process
The chemical reactions and pathways resulting in the formation of dUTP, deoxyuridine (5'-)triphosphate.
Identifier: GO:0006229
Synonyms: dUTP anabolism; dUTP biosynthesis; dUTP formation; dUTP synthesis
Parent terms: is a deoxyribonucleoside triphosphate biosynthetic process; is a pyrimidine deoxyribonucleoside triphosphate biosynthetic process; is a pyrimidine deoxyribonucleotide biosynthetic process; is a dUTP metabolic process
